Organism: Caenorhabditis elegans
Source: WormEnrichr library GO Cellular Component AutoRIF
Set type: genes linked to the term through PubMed papers that mention both

Genes (23):
helq-1, smc-5, clk-2, top-3A, xpf-1, brd-1, atl-1, mlh-1, rad-51, him-18, wrn-1, polh-1, him-6, brc-1, dog-1, gei-17, brc-2, slx-1, egl-1, lig-4, fcd-2, rfs-1, ubxn-3

Gene list: replication fork (GO:0005657)
